Organism: Homo sapiens
Source: singleCellBase
Tissue: Brain

Markers, PMID 31784728 (6):
LHX2, OTX2, POU3F2, RELN, RORB, SOX5

Markers, PMID 32976764 (2):
LHX2 FOXG1

Cell type: Telencephalic cells, Brain
Papers: Neuronal impact of patient-specific aberrant NRXN1alpha splicing | Electrophysiological Maturation of Cerebral Organoids Correlates with Dynamic Morphological and Cellular Development
